# tRNA-splicing ligase complex (GO:0072669)

Organism: Homo sapiens
Source: miEAA, GO Annotations indirect mature

microRNAs (120):
- hsa-let-7a-5p
- hsa-let-7b-5p
- hsa-let-7c-5p
- hsa-let-7d-5p
- hsa-let-7e-5p
- hsa-let-7f-5p
- hsa-let-7g-5p
- hsa-let-7i-5p
- hsa-miR-103a-3p
- hsa-miR-107
- hsa-miR-1184
- hsa-miR-1205
- hsa-miR-1260a
- hsa-miR-1262
- hsa-miR-1277-5p
- hsa-miR-1295b-3p
- hsa-miR-142-3p
- hsa-miR-149-5p
- hsa-miR-152-5p
- hsa-miR-155-5p
- hsa-miR-17-3p
- hsa-miR-182-3p
- hsa-miR-190a-3p
- hsa-miR-192-5p
- hsa-miR-202-3p
- hsa-miR-25-3p
- hsa-miR-26b-5p
- hsa-miR-29a-5p
- hsa-miR-29b-1-5p
- hsa-miR-3157-5p
- hsa-miR-3158-5p
- hsa-miR-3186-5p
- hsa-miR-3190-5p
- hsa-miR-331-3p
- hsa-miR-340-3p
- hsa-miR-342-5p
- hsa-miR-3671
- hsa-miR-3692-5p
- hsa-miR-371a-5p
- hsa-miR-371b-5p
- hsa-miR-372-5p
- hsa-miR-373-5p
- hsa-miR-3926
- hsa-miR-3928-5p
- hsa-miR-3929
- hsa-miR-3942-5p
- hsa-miR-423-3p
- hsa-miR-423-5p
- hsa-miR-4252
- hsa-miR-4264
- hsa-miR-4290
- hsa-miR-4453
- hsa-miR-4458
- hsa-miR-4478
- hsa-miR-4500
- hsa-miR-4512
- hsa-miR-4538
- hsa-miR-4659a-3p
- hsa-miR-4659a-5p
- hsa-miR-4659b-3p
- hsa-miR-4659b-5p
- hsa-miR-4666a-5p
- hsa-miR-4684-5p
- hsa-miR-4701-3p
- hsa-miR-4703-5p
- hsa-miR-4728-3p
- hsa-miR-4731-5p
- hsa-miR-4744
- hsa-miR-4762-5p
- hsa-miR-484
- hsa-miR-485-5p
- hsa-miR-5011-5p
- hsa-miR-5089-5p
- hsa-miR-542-3p
- hsa-miR-544a
- hsa-miR-548s
- hsa-miR-5579-3p
- hsa-miR-5580-3p
- hsa-miR-5589-5p
- hsa-miR-597-3p
- hsa-miR-600
- hsa-miR-607
- hsa-miR-6071
- hsa-miR-615-3p
- hsa-miR-616-5p
- hsa-miR-619-5p
- hsa-miR-622
- hsa-miR-6506-5p
- hsa-miR-661
- hsa-miR-665
- hsa-miR-668-5p
- hsa-miR-6720-3p
- hsa-miR-6736-5p
- hsa-miR-6738-3p
- hsa-miR-6742-3p
- hsa-miR-6746-5p
- hsa-miR-676-5p
- hsa-miR-6764-3p
- hsa-miR-6771-3p
- hsa-miR-6771-5p
- hsa-miR-6776-5p
- hsa-miR-6791-3p
- hsa-miR-6796-3p
- hsa-miR-6806-3p
- hsa-miR-6807-5p
- hsa-miR-6824-3p
- hsa-miR-6827-3p
- hsa-miR-6828-3p
- hsa-miR-6829-3p
- hsa-miR-6875-3p
- hsa-miR-6884-3p
- hsa-miR-6884-5p
- hsa-miR-6888-5p
- hsa-miR-6889-3p
- hsa-miR-7160-5p
- hsa-miR-7162-3p
- hsa-miR-8075
- hsa-miR-92a-3p
- hsa-miR-93-3p
- hsa-miR-98-5p
